# DB

Organism: Homo sapiens
Source: Harmonizome dataset CCLE Cell Line Gene Mutation Profiles
Set type: cell line
Association: gene-cell line associations by mutation of gene in cell line
Measurement: gene mutation by hybrid capture sequencing

disease: large cell lymphoma (Cell Line Ontology, CLO_0002709)

Genes (74):
KAT6B MAP3K14 AAK1 MAP3K1 BCL9 EPHA5 RECQL4 ARFGEF1 HLF GRIA3 CEP43 PDK4 NCAM1 IL1RAP NEK3 PTPRT STK31 VEGFC NF1 AKAP12 EPHA6 MLLT3 EP300 ADAM28 PREX2
MSI2 MAPKBP1 ILK PRKDC ETV1 COQ8A PRKD1 MYLK RPS6KA5 AURKC TCL6 TEC MAF NR1H2 FZD1 BCR EPHB3 TTN ADAM17 GPHN NRK TTBK1 KLK7 HNF1A ALPK1
AKAP9 CARD10 FBN2 MAML3 CREB3L2 STAT5A ABCC3 CLTCL1 CNTN6 NFIA TP53 MAP3K3 IRS1 TNRC6B PAX3 TOX3 TLK2 PCDH15 TRPS1 PLCG2 STK24 GUCY2C TAF15 ADGRG4
